Disease: advanced sleep phase syndrome
Species: Xenopus laevis
Database: Alliance of Genome Resources disease annotations
Description: A sleep disorder that involves an altered circadian rhythm resulting in falling asleep in early evening and awaking very early in the morning.
Identifier: DOID:0050628
Synonyms: circadian rhythm sleep disorders; disturbed nyctohemeral rhythm; disturbed nyctohemeral rhythms; familial advanced sleep-phase syndrome; non 24 hour sleep wake disorder; nonorganic sleep wake cycle disorders
Parent terms: is a autosomal dominant disease; is a sleep disorder; is a Dyssomnias; is a Chronobiology Disorders; is a Occupational Diseases
Child terms with annotated genes: advanced sleep phase syndrome 4 (2); advanced sleep phase syndrome 1 (1); advanced sleep phase syndrome 2 (2); advanced sleep phase syndrome 3 (2); delayed sleep phase syndrome (2)
Evidence codes: IEA electronic annotation

Associated genes (7):
- per3.S (period circadian regulator 3 S homeolog): implicated via orthology, IEA based on PER3 (Hsa)
- csnk1d.S (casein kinase 1 delta S homeolog): implicated via orthology, IEA based on CSNK1D (Hsa)
- per3.L (period circadian regulator 3 L homeolog): implicated via orthology, IEA based on PER3 (Hsa)
- aanat.L (aralkylamine N-acetyltransferase L homeolog): implicated via orthology, IEA based on AANAT (Hsa)
- aanat.S (aralkylamine N-acetyltransferase S homeolog): implicated via orthology, IEA based on AANAT (Hsa)
- csnk1d.L (casein kinase 1 delta L homeolog): implicated via orthology, IEA based on CSNK1D (Hsa)
- per2.L (period circadian regulator 2 L homeolog): implicated via orthology, IEA based on PER2 (Hsa)

Further genes annotated to more specific terms (4):
- cry1.L (cryptochrome circadian regulator 1 L homeolog)
- cry1.S (cryptochrome circadian regulator 1 S homeolog)
- timeless.L (timeless circadian regulator L homeolog)
- timeless.S (timeless circadian regulator S homeolog)
